Organism: Homo sapiens
Source: Harmonizome dataset GeneRIF Biological Term Annotations
Set type: biological term
Association: gene-biological term associations from literature-supported statements describing functions of genes
Measurement: association by literature curation

Genes (58):
TACR2, NRTN, DMPK, MT-CO3, NRG1, MUSK, CKM, BGN, LAMB2, CXCL10, PLS3, DMD, MMP2, RYR1, FUS, MTMR2, MTM1, ACSL4, HSPB8, DNAJB2, BACE2, CSRP3, TPM3, MMP9, NOS1,
UTRN, USP14, OPA1, LRP4, LMNA, TIMP1, CHRNG, ACHE, BCHE, UNC13A, DOK7, AGL, AGRN, BACE1, GFPT1, SELE, GDNF, SGK1, TIMP2, SGK3, APP, SBF2, PTPN11, GH1, CNTN1,
SGK2, SNCA, TBCE, CTSB, SOD1, RAPSN, DTNA, SMN2

Gene list: neuromuscular
